Gene list: HP_LOW_HANGING_COLUMELLA
Species: Homo sapiens
Database: MSigDB 2026.2.Hs, Human Phenotype Ontology
Description: Low hanging columella. Columella extending inferior to the level of the nasal base, when viewed from the side. [PMID:19152422]
Exact source: HP:0009765

Members (69):
AHDC1, ZFX, RNU4-2, TWIST1, THOC6, ITCH, TBCD, BICRA, MED16, SRCAP, PCDHGC4, CAPRIN1, GJA1, AIMP2, ASXL3, MGAT2, PPP1R21, NOG, TRIO, KDM3B, RAC1, CDC42BPB, TOP2B, KMT5B, SMARCA2,
RYR1, PQBP1, KAT6A, CNTNAP2, RBSN, BORCS8, SEPHS1, SOX11, CEP295, EDEM3, GJA5, KMT2D, LIFR, PUM1, EP300, POC1A, FEM1B, ATN1, HNRNPR, TAF6, ZMIZ1, WDR83OS, SETD2, ZEB2, CTCF,
HIVEP2, UBE2A, CKAP2L, CAPN15, GJA8, CDH11, HNRNPH2, KICS2, KDM5B, H3-3B, CTNNB1, CLP1, ZNF148, CLCN3, AFF3, KNL1, CREBBP, PSMD12, TRIP12
